Disease: ulcer of lower limbs
Species: Danio rerio
Database: Alliance of Genome Resources disease annotations
Description: A chronic ulcer of skin where the ulcer is not a decubitus ulcer.
Identifier: DOID:8529
Synonyms: Ulcer of ankle; Ulcer of calf; Ulcer of heel and midfoot; Ulcer of thigh
Parent terms: is a chronic ulcer of skin
Evidence codes: IEA electronic annotation

Associated genes (1):
- fgfr2 (fibroblast growth factor receptor 2): implicated via orthology, IEA based on FGFR2 (Hsa)
